abducens nucleus
Mus musculus, Alliance of Genome Resources curated wild-type expression

Identifier: EMAPA:35105
Parent terms: is a brainstem nucleus; part of pons
Aspect: anatomical structure

Genes expressed here (6):
- Hip1r (huntingtin interacting protein 1 related): (TS28, RNA in situ) PMID:24712472
- Hspb8 (heat shock protein family B (small) member 8): (TS28, RNA in situ) PMID:22213583
- Nr3c2 (nuclear receptor subfamily 3, group C, member 2): (TS28, immunohistochemistry) PMID:11338179; (TS27, immunohistochemistry) PMID:11338179
- Prmt8 (protein arginine N-methyltransferase 8): (TS28, immunohistochemistry) PMID:19576965
- Prss12 (serine protease 12 neurotrypsin (motopsin)): (TS28, RNA in situ) PMID:10095086
- Trmt1l (tRNA methyltransferase 1 like): (TS28, knock-in reporter) PMID:17198746
